Scheie syndrome
Homo sapiens, Orphanet rare diseases and associated genes

Scheie syndrome is the mildest form of mucopolysaccharidosis type 1 (MPS1), a rare lysosomal storage disease, characterized by skeletal deformities and a delay in motor development.

Identifier: ORPHA:93474
Parent terms: is a Mucopolysaccharidosis type 1

Associated genes (1):
- IDUA (alpha-L-iduronidase): disease-causing germline mutation(s), PMID:8680403
